# superior cervical ganglion TH neuron, peripheral nervous system

Organism: Homo sapiens
Source: Human Reference Atlas ASCT+B tables
Organ: peripheral nervous system
References: Kokubun (2019) http://dx.doi.org/10.1016/j.tice.2019.04.006; http://dx.doi.org/10.1016/j.tice.2019.04.006

Protein markers (1):
TH

Located in: superior cervical ganglion
